# histone H1K26me1 reader activity

Organism: Homo sapiens
Source: Gene Ontology annotations
Aspect: molecular function
Evidence codes: IDA direct assay; IEA electronic annotation; IMP mutant phenotype

A histone reader that recognizes a histone H1 monomethylated at lysine 26.

Genes annotated directly (4):
- CBX1 (chromobox 1): enables, IDA PMID:16127177; IEA
- L3MBTL1 (L3MBTL histone methyl-lysine binding protein 1): enables, IDA PMID:17540172; IMP PMID:17540172
- CBX5 (chromobox 5): enables, IDA PMID:16127177; IEA
- CBX3 (chromobox 3): enables, IDA PMID:16127177; IEA

Identifier: GO:0160267
Parent terms: is a histone H1 reader activity
